Phenotype: viable vegetative cell, abnormal cell shape, normal cell size
Species: Schizosaccharomyces pombe
Database: PomBase single-locus phenotype annotations
Description: A cell phenotype in which a cell is viable, cell shape is altered, and cell size remains normal, in the vegetative growth phase of the life cycle.
Identifier: FYPO:0001510
Synonyms: viable, abnormal cell shape, normal cell size during vegetative growth
Parent terms: is a vegetative cell, abnormal cell shape, normal cell size; is a viable vegetative cell with normal cell size; is a viable vegetative cell with abnormal cell shape
Child terms with annotated genes: viable normal volume spheroid vegetative cell (1); viable vacuolated vegetative cell, abnormal cell shape, normal cell size (14)

Genes whose perturbation gives this phenotype (200):
- tsc2: tsc2delta (deletion, microscopy) PMID:23697806
- SPOM_SPCC16A11.03C: SPCC16A11.03cdelta (deletion, microscopy) PMID:23697806
- dad1: dad1delta (deletion, microscopy) PMID:23697806
- vps66: vps66delta (deletion, microscopy) PMID:23697806
- SPOM_SPBPB2B2.15: SPBPB2B2.15delta (deletion, microscopy) PMID:23697806
- mnr2: mnr2delta (deletion, microscopy) PMID:23697806
- gpp74: gpp74delta (deletion, microscopy) PMID:23697806
- htd2: htd2delta (deletion, microscopy) PMID:23697806
- puf6: puf6delta (deletion, microscopy) PMID:23697806
- leu5: leu5delta (deletion, microscopy) PMID:23697806
- ftm1 (transmembrane helix domain-containing protein): ftm1delta (deletion, microscopy) PMID:23697806
- SPOM_SPAPB18E9.04C: SPAPB18E9.04cdelta (deletion, microscopy) PMID:23697806
- agn1: agn1delta (deletion, microscopy) PMID:23697806
- vas2: vas2delta (deletion, microscopy) PMID:23697806
- qcr10: qcr10delta (deletion, microscopy) PMID:23697806
- rps3002: rps3002delta (deletion, microscopy) PMID:23697806
- zds1: zds1delta (deletion, microscopy) PMID:23697806
- pfd2: pfd2delta (deletion, microscopy) PMID:23697806
- SPOM_SPAC9G1.07 (Schizosaccharomyces specific protein): SPAC9G1.07delta (deletion, microscopy) PMID:23697806
- kgd2: kgd2delta (deletion, microscopy) PMID:23697806
- acb1: acb1delta (deletion, microscopy) PMID:23697806
- SPOM_SPAC3F10.16C (HSR1-like GTP-binding protein): SPAC3F10.16cdelta (deletion, microscopy) PMID:23697806
- rpl3702: rpl3702delta (deletion, microscopy) PMID:23697806
- trm401: trm401delta (deletion, microscopy) PMID:23697806
- sec6102: ssh1delta (deletion, microscopy) PMID:23697806
- btb1: btb1delta (deletion, microscopy) PMID:23697806
- spn3: spn3delta (deletion, microscopy) PMID:23697806
- SPOM_SPAC27E2.01: SPAC27E2.01delta (deletion, microscopy) PMID:23697806
- arp5: arp5delta (deletion, microscopy) PMID:23697806
- alg8: alg8delta (deletion, microscopy) PMID:23697806
- rlc1: rlc1delta (deletion, microscopy) PMID:23697806
- bst1: bst1delta (deletion, microscopy) PMID:23697806
- grn1: grn1delta (deletion, microscopy) PMID:23697806
- iml1: iml1delta (deletion, microscopy) PMID:23697806
- kgd1: kgd1delta (deletion, microscopy) PMID:23697806
- arp42: arp42delta (deletion, microscopy) PMID:23697806
- omh1: omh1delta (deletion, microscopy) PMID:23697806
- erv29: erv29delta (deletion, microscopy) PMID:23697806
- emc1 (protein Emc1): emc1delta (deletion, microscopy) PMID:23697806
- tef101: tef101delta (deletion, microscopy) PMID:23697806
- vms1: vms1delta (deletion, microscopy) PMID:23697806
- rpl39: rpl39delta (deletion, microscopy) PMID:23697806
- set3: set3delta (deletion, microscopy) PMID:23697806
- pdi3: pdi3delta (deletion, microscopy) PMID:23697806
- pdb1: pdb1delta (deletion, microscopy) PMID:23697806
- mst2: mst2delta (deletion, microscopy) PMID:23697806
- dad2: dad2delta (deletion, microscopy) PMID:23697806
- cyr1: cyr1delta (deletion, microscopy) PMID:23697806
- SPOM_SPBC1711.09C: SPBC1711.09cdelta (deletion, microscopy) PMID:23697806
- hem3: hem3delta (deletion, microscopy) PMID:23697806
- rpl15: rpl15delta (deletion, microscopy) PMID:23697806
- fin1: fin1delta (deletion, microscopy) PMID:23697806
- ypa1: ypa1delta (deletion, microscopy) PMID:23697806
- mga2: mga2delta (deletion, microscopy) PMID:23697806
- SPOM_SPCC825.01: SPCC825.01delta (deletion, microscopy) PMID:23697806
- pfd1: pfd1delta (deletion, microscopy) PMID:23697806
- cyk3: cyk3delta (deletion, microscopy) PMID:23697806
- klp3: klp3delta (deletion, microscopy) PMID:23697806
- anp1: anp1delta (deletion, microscopy) PMID:23697806
- lys12: lys12delta (deletion, microscopy) PMID:23697806
- pmr1: pmr1delta (deletion, microscopy) PMID:23697806
- gmh4: gmh4delta (deletion, microscopy) PMID:23697806
- ctt1: ctt1delta (deletion, microscopy) PMID:23697806
- duo1 (DASH complex subunit Duo1): duo1delta (deletion, microscopy) PMID:23697806
- kap111: kap111delta (deletion, microscopy) PMID:23697806
- pal1 (protein Pal1): pal1delta (deletion, microscopy) PMID:23697806
- aca1: aca1delta (deletion, microscopy) PMID:23697806
- gma12: gma12delta (deletion, microscopy) PMID:23697806
- SPOM_SPAC27E2.11C: SPAC27E2.11cdelta (deletion, microscopy) PMID:23697806
- zuo1: zuo1delta (deletion, microscopy) PMID:23697806
- sec2302: sec2302delta (deletion, microscopy) PMID:23697806
- sea3: sea3delta (deletion, microscopy) PMID:23697806
- SPOM_SPAC25G10.01: SPAC25G10.01delta (deletion, microscopy) PMID:23697806
- myp2: myp2delta (deletion, microscopy) PMID:23697806
- fzo1: fzo1delta (deletion, microscopy) PMID:23697806
- apl4: apl4delta (deletion, microscopy) PMID:23697806
- fyv7: fyv7delta (deletion, microscopy) PMID:23697806
- ppk26: pan302delta (deletion, microscopy) PMID:23697806
- dlp1: dlp1delta (deletion, microscopy) PMID:23697806
- arp8: arp8delta (deletion, microscopy) PMID:23697806
- red1: red1delta (deletion, microscopy) PMID:23697806
- rud3: rud3delta (deletion, microscopy) PMID:23697806
- gpa1: gpa1delta (deletion, microscopy) PMID:23697806
- nop12: nop12delta (deletion, microscopy) PMID:23697806
- pvg3: pvg3delta (deletion, microscopy) PMID:23697806
- psd2: psd2delta (deletion, microscopy) PMID:23697806
- vam6: vam6delta (deletion, microscopy) PMID:23697806
- SPOM_SPAC18G6.13: eas1delta (deletion, microscopy) PMID:23697806
- vps15: vps15delta (deletion, microscopy) PMID:23697806
- erp5: erp5delta (deletion, microscopy) PMID:23697806
- dad3: dad3delta (deletion, microscopy) PMID:23697806
- cid12: cid12delta (deletion, microscopy) PMID:23697806
- gpa2: gpa2delta (deletion, microscopy) PMID:23697806
- SPOM_SPAC3H1.06C: SPAC3H1.06cdelta (deletion, microscopy) PMID:23697806
- mgr2: mgr2delta (deletion, microscopy) PMID:23697806
- gef1: gef1delta (deletion, microscopy) PMID:23697806
- rga5: rga5delta (deletion, microscopy) PMID:23697806
- hob2: hob2delta (deletion, microscopy) PMID:23697806
- ats1: ats1delta (deletion, microscopy) PMID:23697806
- apl2: apl2delta (deletion, microscopy) PMID:23697806
- pdc2: pdc2delta (deletion, microscopy) PMID:23697806
- pxl1: pxl1delta (deletion, microscopy) PMID:23697806
- sde2: sde2delta (deletion, microscopy) PMID:23697806
- pmk1: pmk1delta (deletion, microscopy) PMID:23697806
- tlg2: tlg2delta (deletion, microscopy) PMID:23697806
- avt3: avt3delta (deletion, microscopy) PMID:23697806
- png1 (chromatin modification-related protein): png1delta (deletion, microscopy) PMID:23697806
- SPOM_SPAC1805.14: SPAC1805.14delta (deletion, microscopy) PMID:23697806
- kin1: kin1delta (deletion, microscopy) PMID:23697806
- dad5: dad5delta (deletion, microscopy) PMID:23697806
- SPOM_SPCC126.01C: SPCC126.01cdelta (deletion, microscopy) PMID:23697806
- ulp2: ulp2delta (deletion, microscopy) PMID:23697806
- pik3: pik3delta (deletion, microscopy) PMID:23697806
- mug24 (rrm type RNA-binding protein): mug24delta (deletion, microscopy) PMID:23697806
- fic1: fic1delta (deletion, microscopy) PMID:23697806
- kha1: kha1delta (deletion, microscopy) PMID:23697806
- hal3: hal3delta (deletion, microscopy) PMID:23697806
- rpl3202: rpl3202delta (deletion, microscopy) PMID:23697806
- mpc2: mpc2delta (deletion, microscopy) PMID:23697806
- tas3: tas3delta (deletion, microscopy) PMID:23697806
- ash2: ash2delta (deletion, microscopy) PMID:23697806
- mug4: mug4delta (deletion, microscopy) PMID:23697806
- SPOM_SPAC15A10.06: nhx1delta (deletion, microscopy) PMID:23697806
- fmd1: fmd1delta (deletion, microscopy) PMID:23697806
- eap1: eap1delta (deletion, microscopy) PMID:23697806
- SPOM_SPCC4F11.03C: SPCC4F11.03cdelta (deletion, microscopy) PMID:23697806
- rnc1: rnc1delta (deletion, microscopy) PMID:23697806
- rsc58: rsc58delta (deletion, microscopy) PMID:23697806
- pkl1: pkl1delta (deletion, microscopy) PMID:23697806
- rho5: rho5delta (deletion, microscopy) PMID:23697806
- pvg1: pvg1delta (deletion, microscopy) PMID:23697806
- rgp1: rgp1delta (deletion, microscopy) PMID:23697806
- pzh1 (serine/threonine protein phosphatase Pzh1): pzh1delta (deletion, microscopy) PMID:23697806
- sip1: sip1delta (deletion, microscopy) PMID:23697806
- rpp102: rpp102delta (deletion, microscopy) PMID:23697806
- atp5: atp5delta (deletion, microscopy) PMID:23697806
- SPOM_SPAC607.02C: SPAC607.02cdelta (deletion, microscopy) PMID:23697806
- pef1: pef1delta (deletion, microscopy) PMID:23697806
- eaf6: eaf6delta (deletion, microscopy) PMID:23697806
- mtx1 (metaxin 1): mtx1delta (deletion, microscopy) PMID:23697806
- cfh1: cfh1delta (deletion, microscopy) PMID:23697806
- ies6: ies6delta (deletion, microscopy) PMID:23697806
- atp10: atp10delta (deletion, microscopy) PMID:23697806
- pdt1: pdt1delta (deletion, microscopy) PMID:23697806
- ask1: ask1delta (deletion, microscopy) PMID:23697806
- flx1: flx1delta (deletion, microscopy) PMID:23697806
- csm1: csm1delta (deletion, microscopy) PMID:23697806
- pfa3: pfa3delta (deletion, microscopy) PMID:23697806
- bit2: bit2delta (deletion, microscopy) PMID:23697806
- clg1: clg1delta (deletion, microscopy) PMID:23697806
- arv1: arv1delta (deletion, microscopy) PMID:23697806
- SPOM_SPAC23H3.04: SPAC23H3.04delta (deletion, microscopy) PMID:23697806
- tif1102: tif1102delta (deletion, microscopy) PMID:23697806
- mde4: mde4delta (deletion, microscopy) PMID:23697806
- vps33: vps33delta (deletion, microscopy) PMID:23697806
- pob3: pob3delta (deletion, microscopy) PMID:23697806
- rga4: rga4delta (deletion, microscopy) PMID:23697806
- ubi1: ubi1delta (deletion, microscopy) PMID:23697806
- rpl3001: rpl3001delta (deletion, microscopy) PMID:23697806
- asp1: asp1delta (deletion, microscopy) PMID:23697806
- dis1: dis1delta (deletion, microscopy) PMID:23697806
- SPOM_SPAC7D4.12C: SPAC7D4.12cdelta (deletion, microscopy) PMID:23697806
- plc1: plc1delta (deletion, microscopy) PMID:23697806
- osr1: osr1delta (deletion, microscopy) PMID:23697806
- ccr1: ccr1delta (deletion, microscopy) PMID:23697806
- ogm1: ogm1delta (deletion, microscopy) PMID:23697806
- nas6: nas6delta (deletion, microscopy) PMID:23697806
- alg12: alg12delta (deletion, microscopy) PMID:23697806
- sir1: sir1delta (deletion, microscopy) PMID:23697806
- SPOM_SPCC191.06: SPCC191.06delta (deletion, microscopy) PMID:23697806
- SPOM_SPCC613.08: SPCC613.08delta (deletion, microscopy) PMID:23697806
- nhm1: nhm1delta (deletion, microscopy) PMID:23697806
- pan3: pan3delta (deletion, microscopy) PMID:23697806
- pdr16: pdr16delta (deletion, microscopy) PMID:23697806
- eng1: eng1delta (deletion, microscopy) PMID:23697806
- ynd1: ynd1delta (deletion, microscopy) PMID:23697806
- mms19: mms19delta (deletion, microscopy) PMID:23697806
- SPOM_SPBC1773.04: SPBC1773.04delta (deletion, microscopy) PMID:23697806
- osh41 (oxysterol binding protein): osh41delta (deletion, microscopy) PMID:23697806
- ppb1: ppb1delta (deletion, microscopy) PMID:23697806
- emc6: emc6delta (deletion, microscopy) PMID:23697806
- kap123: kap123delta (deletion, microscopy) PMID:23697806
- ugp1: ugp1delta (deletion, microscopy) PMID:23697806
- SPOM_SPAC5H10.05C: SPAC5H10.05cdelta (deletion, microscopy) PMID:23697806
- lip2: lip2delta (deletion, microscopy) PMID:23697806
- ric1: ric1delta (deletion, microscopy) PMID:23697806
- rpl1601: rpl1601delta (deletion, microscopy) PMID:23697806
- lsd1: lsd1delta (deletion, microscopy) PMID:23697806
- erm1: erm1delta (deletion, microscopy) PMID:23697806
- sbh1: sbh1delta (deletion, microscopy) PMID:23697806
- pfl3: pfl3delta (deletion, microscopy) PMID:23697806
- SPOM_SPBC16H5.08C: SPBC16H5.08cdelta (deletion, microscopy) PMID:23697806
- ldb1: ldb1delta (deletion, microscopy) PMID:23697806
- egt1: egt1delta (deletion, microscopy) PMID:23697806
- shd1 (Sla1 family protein Shd1): shd1delta (deletion, microscopy) PMID:23697806
- rpl1201: rpl1201delta (deletion, microscopy) PMID:23697806
- cbf11: cbf11delta (deletion, microscopy) PMID:23697806
- ppn1: ppn1delta (deletion, microscopy) PMID:23697806
- dsc3: dsc3delta (deletion, microscopy) PMID:23697806
- SPOM_SPBC3E7.09 (Sad1-UNC-like protein): SPBC3E7.09delta (deletion, microscopy) PMID:23697806

Further genes annotated to more specific terms (15):
cnp3, coq3, coq4, imp1, med10, met14, mhf1, pab1, rpl2701, rpl902, rps1802, SPOM_SPBC1709.03, sua1, tcg1, vac7
